Gene set: proteasome binding (GO:0070628)
Species: Drosophila melanogaster
Database: FlyEnrichr library GO Molecular Function 2018
Set type: genes annotated to a Gene Ontology molecular function

Genes (16):
- CG10694 (uncharacterized protein)
- CG11700 (uncharacterized protein)
- Nedd8 (Nedd8 ubiquitin like modifier)
- PSMG1 (Proteasome assembly chaperone 1)
- Rad23 (Rad23)
- rngo (rings lost)
- RpL40 (Ribosomal protein L40)
- Rpn11 (Regulatory particle non-ATPase 11)
- Rpn13 (Regulatory particle non-ATPase 13)
- Rpn13R (Regulatory particle non-ATPase 13-related)
- RpS27A (Ribosomal protein S27A)
- Ubc4 (Ubiquitin conjugating enzyme 4)
- Ubi-p5E (Ubiquitin-5E)
- Ubi-p63E (Ubiquitin-63E)
- Ubqn (Ubiquilin)
- Usp2 (Ubiquitin specific protease 2)
